Gene list: ADIPOR2
Species: Homo sapiens
Database: Harmonizome dataset Pathway Commons Protein-Protein Interactions
Description: adiponectin receptor 2. The adiponectin receptors, ADIPOR1 (MIM 607945) and ADIPOR2, serve as receptors for globular and full-length adiponectin (MIM 605441) and mediate increased AMPK (see MIM 602739) and PPAR-alpha (PPARA; MIM 170998) ligand activities, as well as fatty acid oxidation and glucose uptake by adiponectin (Yamauchi et al., 2003 [PubMed 12802337]).[supplied by OMIM, Mar 2008] (NCBI Entrez Gene Database, 79602)
Link: http://www.ncbi.nlm.nih.gov/gene/79602
Set type: interacting protein
Association: protein-protein associations from low-throughput or high-throughput protein-protein interaction data
Measurement: association by data aggregation

Genes (5):
- ADIPOQ (adiponectin, C1Q and collagen domain containing)
- APPL1 (adaptor protein, phosphotyrosine interacting with PH domain and leucine zipper 1)
- LSM1 (LSM1 homolog, mRNA degradation associated)
- NRF1 (nuclear respiratory factor 1)
- UBC (ubiquitin C)
